Cell type: Mast cell, Breast, Breast Cancer
Species: Homo sapiens
Database: CellMarker 2.0
Cell Ontology: CL:0000097
Papers: Single-cell RNA sequencing reveals cell heterogeneity and transcriptome profile of breast cancer lymph node metastasis. Oncogenesis 2021 (PMID 34611125) | Differential Survival and Therapy Benefit of Patients with Breast Cancer Are Characterized by Distinct Epithelial and Immune Cell Microenvironments. Clinical cancer research : an official journal of the American Association for 2021 (PMID 34965952)
Tissue: Breast
Condition: Breast Cancer

Marker genes (5):
- CTSG (cathepsin G): review (PMID 34965952)
- TPSD1 (tryptase delta 1): experiment (PMID 34611125)
- CMA1 (chymase 1): review (PMID 34965952)
- KIT (KIT proto-oncogene, receptor tyrosine kinase): experiment (PMID 34611125)
- CPA3 (carboxypeptidase A3): review (PMID 34965952)
